Organism: Mus musculus
Source: miEAA, GO Annotations indirect mature

microRNAs (24):
mmu-miR-200a-3p, mmu-miR-124-3p, mmu-miR-145a-5p, mmu-miR-7a-2-3p, mmu-miR-2136, mmu-miR-495-3p, mmu-miR-466l-5p, mmu-miR-23a-3p, mmu-miR-21a-3p, mmu-miR-466d-5p, mmu-miR-199a-5p, mmu-miR-31-5p, mmu-miR-141-3p, mmu-miR-466k, mmu-miR-122-5p, mmu-miR-5101, mmu-miR-23b-3p, mmu-miR-132-3p, mmu-miR-7a-1-3p, mmu-miR-340-5p, mmu-miR-1192, mmu-miR-335-3p, mmu-miR-181b-5p, mmu-miR-466i-5p

microRNA set: dopamine biosynthetic process (GO:0042416)
